Organism: Homo sapiens
Source: ChEA3 tissue library, retina
Content: genes co-expressed with the factor in samples of this tissue

Co-expressed genes (300):
EMILIN1, PAMR1, PCOLCE, COL6A3, MRGPRF, ANPEP, PDE5A, CD248, CAVIN3, COL1A2, PTGS1, COL6A2, FOXF1, HBD, PDGFRA, SNAI2, GALNT5, TNFRSF11B, TRPA1, ANO4, CCN4, RP11-404P21.9, BDKRB2, CHRM2, HGF,
TBX3, ANGPT1, HOXB5, ALDH1L2, GPR20, ACTG2, CLEC11A, ADAMTS2, PTGER2, DPP4, RP11-100G15.10, TEX29, TMEM119, SHISA3, HOXA5, CCDC68, RIPOR3, ADAM33, LTBP1, CPED1, FOXL1, SVEP1, KDELR3, ACVRL1, FZD7,
LPAR1, RP11-21G15.1, CTHRC1, COL6A1, MT1L, OLFML3, TNC, RAC2, KISS1, RP13-461N9.2, HOXA7, ZNF469, ABCC4, CTD-2210A23.1, PITX1, COL15A1, HOXB3, TEK, IL1R1, TRPV2, BDKRB1, RECK, WNT2, MMP1, COL12A1,
RP1-140K8.3, SHROOM2P1, CDC42EP5, RP11-861L17.2, SOCS1, IGFBP4, PCDH18, COL1A1, SLFN11, S1PR2, FGL2, TWSG1, LYPD1, RFX8, TIMP1, HIC1, RASL11A, FGF7, TRHDE, LY96, HHEX, COL4A6, TRBV11-3, ARID5B, WNT5A,
COL5A2, TNFRSF19, CDY4P, HOXA2, HOXB2, CASS4, EDNRA, CXCL10, HOXB6, DCN, ZCCHC13, RP11-354B3.1, GRK5, CAVIN2, HSPE1P21, MRPS21P9, TBX5, DIRC1, TBXAS1, RP11-807C20.2, TCF21, HOXB4, RPL17P40, PEAR1, DSEL,
STOM, USP44, HOXA4, RCN3, ITGA2, CTD-2228K2.1, FOXF2, TNFAIP6, ALPK2, SRPX2, LACC1, AGKP1, AC093162.3, IL7R, TRIM55, RP11-98E6.1, CLMP, ICAM5, ENG, TSHZ3, PODN, GDF5, EYA4, AC002366.3, TAF7L,
SH3RF3, RP11-322D14.1, FIBIN, AC074338.5, RP4-682E18.1, IGFBP5, POSTN, SEPTIN11, HOXA6, TIMM8AP1, ECM1, AC004911.2, PTCHD3P3, COL3A1, HAS2, RPL36P2, FAM180A, DDI1, CD99, RAB7B, FTL, RP11-626I20.1, KITLG, IL16, MASP1,
RP3-405J10.2, VN1R96P, KAZALD1, SH3PXD2A, RP11-15E18.5, SLC9A9, FILIP1L, PRKG1, DUXA, RND3, PDGFRL, WARS1, SNRPGP5, MYOCD, LCE2C, RP11-503I22.2, WNT16, APOBEC3C, HOXA3, LPAR3, NID1, RP11-501M7.1, COL4A5, PLAT, PIEZO2,
B3GNTL1P1, AC003045.1, SMPDL3A, COL7A1, PRDX6, ITGA8, SAMD9, SNX18, ADAMTS1, GYPC, TNFSF4, RAB23, HMGN1P34, COL14A1, SGCZ, SCARA3, ST3GAL1, ZNF839P1, AC010642.2, TENT5C, AC006026.12, RAB13, BAG2, EFNB1, GBP3,
AC013474.4, CREB3L1, TRAM1, SPATA18, TBC1D3P6, LGALS3, AC012362.3, CD109, CASP1, CTC-308K20.4, THBS2, RP11-638I2.10, SPMAP2L, RP4-680D5.4, AC084290.2, RP11-629O1.3, MFSD1, BGN, GLIPR2, TRPC6, MMP23B, KB-226F1.4, SEC31A, MFAP4, AP000350.6,
RP5-827A12.2, ITGA1, GRPR, HSD3BP5, RP11-178C3.8, ZCCHC24, SLC2A10, RP11-762B21.5, TWIST2, RP11-424M22.1, CD4, LY6E, ANKRD36BP1, P4HA3, CTD-2182N23.1, SSTR1, RP4-654C18.1, RP11-745H7.1, TAMALIN, PLAGL1, SERF1AP1, RTL1, FBLN1, LL0XNC01-138C3.2, GABRB1,
DSE, BDNF, HRH1, HOXB7, TNFRSF21, GLT8D2, NABP1, EVA1B, LRRC17, SIX4, CAPG, HMGN1P2, PPARG, PYCARD, RP11-56L13.4, RP11-449L13.2, ADGRA2, RP11-307I2.1, VN1R8P, TPBG, GNB4, AC009517.2, MMP19, DNAH5, CEMIP

Transcription factor: PRRX2 (paired related homeobox 2)
